# AAUCAGC

Organism: Homo sapiens
Source: miEAA, miRBase Seed family mature

microRNAs (1):
- hsa-miR-34a-3p
